# protein displaced from 3' end to 5' end of RNA polymerase II-transcribed genes during mitotic metaphase

Organism: Schizosaccharomyces pombe
Source: PomBase single-locus phenotype annotations

A cell phenotype observed in the vegetative growth phase of the life cycle in which the distribution of a protein localized to chromatin along the length of genes that can be transcribed by RNA polymerase II is altered such that more of the protein is present at the 5' end, and less at the 3' end, than normal during metaphase of the mitotic cell cycle.

Genes whose perturbation gives this phenotype (1):
- tfs1 (transcription elongation factor Tfs1): tfs1-dn (amino_acid_mutation, Overexpression, Chromatin immunoprecipitation experiment) PMID:33771877

Identifier: FYPO:0007736
Synonyms: decreased protein localization to chromatin at 3' end of RNA polymerase II-transcribed genes during metaphase with increased localization towards 5' end; protein displaced from 3' end to 5' end of RNA polymerase II-transcribed genes during mitotic metaphase during metaphase of mitotic cell cycle; protein displaced from 3' end to 5' end of RNA polymerase II-transcribed genes during mitotic metaphase during vegetative growth; protein displaced from downstream end to 5' end of RNA polymerase II-transcribed genes during mitotic metaphase
Parent terms: is a abnormal protein distribution along RNA polymerase II-transcribed genes; is a abnormal protein localization to chromatin at 3' end of genes
